Organism: Danio rerio
Source: Alliance of Genome Resources curated wild-type expression
Aspect: zebrafish anatomy

Genes expressed here (7):
- cdh5 (cadherin 5): (Hatching:Pec-fin, RNA in situ) PMID:20364122
- col15a1b (collagen, type XV, alpha 1b): (Larval:Protruding-mouth, RNA in situ) PMID:21044700
- klf2a (KLF transcription factor 2a): (Hatching:Pec-fin, RNA in situ) PMID:20364122
- mir126a (microRNA 126a): (Hatching:Pec-fin, RNA in situ) PMID:20364122
- nkx2-5 (NK2 homeobox 5): (Hatching:Pec-fin, immunohistochemistry) PMID:28256502
- stat4 (signal transducer and activator of transcription 4): (Hatching:Pec-fin, immunohistochemistry) PMID:28256502
- tie1 (tyrosine kinase with immunoglobulin-like and EGF-like domains 1): (Hatching:Pec-fin, RNA in situ) PMID:28256502

Structure: aortic arch 5
Aortic arch that is part of pharyngeal arch 5. Aortic arch 5 artery is paired and has a common trunk with aortic arch 6 from the ventral aorta, and drains via a separate branch of the lateral dorsal aorta. Aortic arches 5 and 6 supply the trunk and tail with oxygenated blood.
Identifier: ZFA:0005009
Synonyms: AA5
Parent terms: is a anatomical entity; is a aortic arch; part of pharyngeal arch 5
